Organism: Rattus norvegicus
Source: Alliance of Genome Resources disease annotations
Evidence codes: IEA electronic annotation

Associated genes (1):
- Il7 (interleukin 7): implicated via orthology, IEA based on IL7 (Hsa)

Disease: immunodeficiency 130 with HPV-related verrucosis
A primary immunodeficiency disease that is characterized mainly by the onset of warts and verrucous or plaque-like skin lesions associated with HPV infection, usually in the first 3 decades of life and that has material basis in homozygous mutation in the IL7 gene on chromosome 8q21.
Identifier: DOID:0061171
Synonyms: epidermodysplasia verruciformis 5; epidermodysplasia verruciformis, susceptibility to, 5; EV5; IMD130; immunodeficiency 130
Parent terms: is a autosomal recessive disease; is a combined immunodeficiency; is a T cell deficiency; is a epidermodysplasia verruciformis
